GO Biological Process Annotations 2025
Organism: Homo sapiens
Source: Harmonizome
curated annotations of genes with biological processes

BMP2, BMPR2, RBPJ, TNFRSF1A, TNFRSF1B (semi-lunar valve development)
DHCR24, DHCR7, SC5D, SH3D19 (cholesterol biosynthetic process via lathosterol; The chemical reactions and pathways resulting in the formation of cholesterol, cholest-5-en-3 beta-ol, via the intermediate lathosterol. (Gene Ontology, GO_0033490))
B4GALT4, B4GALT6 (lactosylceramide metabolic process)
ASRGL1 (asparagine catabolic process; The chemical reactions and pathways resulting in the breakdown of asparagine, 2-amino-3-carbamoylpropanoic acid. (Gene Ontology, GO_0006530))
FST, HPSE, NUMA1, PKP3 (regulation of hair follicle development; Any process that modulates the frequency, rate or extent of hair follicle development. (Gene Ontology, GO_0051797))
NSG1 (postsynaptic neurotransmitter receptor cycle)
CDC20, CDC20B, CDK2, FZR1, PLK1 (regulation of anaphase-promoting complex-dependent catabolic process)
CD33, FN1, LILRB4 (negative regulation of monocyte activation)
SIX3 (neuroblast migration; The orderly movement of a neuroblast from one site to another, often during the development of a multicellular organism or multicellular structure. A neuroblast is any cell that will divide and give rise to a neuron. (Gene Ontology, GO_0097402))
RET, RORC (Peyer's patch development; The process whose specific outcome is the progression of Peyer's patches over time, from their formation to the mature structure. Peyer's patches are typically found as nodules associated with gut epithelium with distinct internal structures including B- and T-zones for the activation of lymphocytes. (Gene Ontology, GO_0048541))
SOX9 (primary sex determination, germ-line; The transmission of information about sexual status, from the initial general determination, to signals specific to the germ-line. (Gene Ontology, GO_0007542))
FGF20 (positive regulation of dopaminergic neuron differentiation)
TBX18, TBX5 (cardiac pacemaker cell fate commitment; The commitment of cells to pacemaker cell fates and their capacity to differentiate into pacemaker cells. Pacemaker cells are specialized cardiomyocytes that are responsible for regulating the timing of heart contractions. (Gene Ontology, GO_0060927))
CDHR1, CFAP418, MFSD2A (photoreceptor cell morphogenesis; The process in which the structures of a photoreceptor cell are generated and organized. This process occurs while the initially relatively unspecialized cell is acquiring the specialized features of a photoreceptor cell, a sensory cell that reacts to the presence of light. An example of this is found in Drosophila melanogaster. (Gene Ontology, GO_0008594))
NUDT18 (purine deoxyribonucleoside diphosphate catabolic process; The chemical reactions and pathways resulting in the breakdown of purine deoxyribonucleoside diphosphate, a compound consisting of a purine base linked to a deoxyribose sugar esterified with diphosphate on the sugar. (Gene Ontology, GO_0009184))
BMP10, DIPK2A, NDRG4, TGFB2, TGFBR3 (cardiac muscle cell proliferation; The expansion of a cardiac muscle cell population by cell division. (Gene Ontology, GO_0060038))
DOLK (dolichyl monophosphate biosynthetic process; The chemical reactions and pathways resulting in the formation of dolichyl diphosphate, a phosphorylated dolichol derivative. (Gene Ontology, GO_0043048))
ATG5, DAPK1, LAPTM5, TREM2 (regulation of autophagic cell death)
ALDH6A1, DPYD, DPYS (thymine catabolic process; The chemical reactions and pathways resulting in the breakdown of thymine, 5-methyluracil, one of the two major pyrimidine bases present (as thymidine) in DNA but not found in RNA other than (as ribothymidine) in transfer RNA, where it is a minor base. (Gene Ontology, GO_0006210))
BEX4, MAPT, PRKAA1, PRKAA2, TPPP (negative regulation of tubulin deacetylation)
ADAM7, TMPRSS12 (positive regulation of sperm capacitation)
SHMT1, SHMT2 (glycine biosynthetic process from serine; The chemical reactions and pathways resulting in the formation of glycine from other compounds, including serine. (Gene Ontology, GO_0019264))
IL6, IL6R (hepatic immune response; An immune response taking place in the liver. (Gene Ontology, GO_0002384))
ABHD12, ABHD2, ABHD6, LYPLA2, MGLL (neutral lipid catabolic process; The chemical reactions and pathways resulting in the breakdown of neutral lipids, lipids only soluble in solvents of very low polarity. (Gene Ontology, GO_0046461))
GOPC, TCAF1, TCAF2 (regulation of anion channel activity; Any process that modulates the frequency, rate or extent of anion channel activity. (Gene Ontology, GO_0010359))
ATP11B, ATP8A1, ATP8A2, CDC50A, CDC50B, SCARB2 (aminophospholipid transport; The directed movement of aminophospholipids into, out of or within a cell, or between cells, by means of some agent such as a transporter or pore. Aminophospholipids contain phosphoric acid as a mono- or diester and an amino (NH2) group. (Gene Ontology, GO_0015917))
TGFBR2 (regulation of B cell tolerance induction; Any process that modulates the frequency, rate, or extent of B cell tolerance induction. (Gene Ontology, GO_0002661))
PLPP6 (terpenoid catabolic process; The chemical reactions and pathways resulting in the breakdown of terpenoids, any member of a class of compounds characterized by an isoprenoid chemical structure. (Gene Ontology, GO_0016115))
FOXD1 (metanephric capsule formation)
CALHM1, GNAT3, TAS1R2, TAS1R3 (sensory perception of sweet taste; The series of events required to receive a sweet taste stimulus, convert it to a molecular signal, and recognize and characterize the signal. This is a neurological process. (Gene Ontology, GO_0050916))
